Regulator: mmu-miR-138-1-3p
Species: Mus musculus
Database: RegNetwork

Targets (11):
Larp4, Pbrm1, Khdrbs3, Hoxa5, Rab3gap2, Olig1, Bcl11a, Tnmd, Tmcc1, Fkbp1b, Git1
